# mitochondrial complex III deficiency

Organism: Rattus norvegicus
Source: Alliance of Genome Resources disease annotations
Evidence codes: IEA electronic annotation

A mitochondrial metabolism disease characterized by impaired function of one or more of the proteins making up the mitochondrial respiratory chain complex III.

Associated genes (4):
- Lyrm7 (LYR motif containing 7): implicated via orthology, IEA based on MZM1 (Sce)
- Trmt5 (tRNA methyltransferase 5): implicated via orthology, IEA based on TRM5 (Sce)
- Uqcrfs1 (ubiquinol-cytochrome c reductase, Rieske iron-sulfur polypeptide 1): implicated via orthology, IEA based on UQCRFS1 (Hsa)
- Uqcrh (ubiquinol-cytochrome c reductase hinge protein): implicated via orthology, IEA based on UQCRH (Hsa)

Further genes annotated to more specific terms (11):
Uqcrbl2 Uqcc2 LOC120093241 Uqcrc2 Ttc19 Uqcc3 Uqcrb Uqcrq Bcs1l Cyc1 Uqcc1-ps1

Identifier: DOID:0111139
Parent terms: is a mitochondrial metabolism disease
Child terms with annotated genes: mitochondrial complex III deficiency nuclear type 2 (1); mitochondrial complex III deficiency nuclear type 1 (1); mitochondrial complex III deficiency nuclear type 3 (2); mitochondrial complex III deficiency nuclear type 4 (1); mitochondrial complex III deficiency nuclear type 5 (1); mitochondrial complex III deficiency nuclear type 6 (1); mitochondrial complex III deficiency nuclear type 7 (2); mitochondrial complex III deficiency nuclear type 8 (1); mitochondrial complex III deficiency nuclear type 9 (2)
